# regulation of smooth muscle cell migration (GO:0014910)

Organism: Mus musculus
Source: miEAA, GO Annotations indirect mature

microRNAs (33):
- mmu-miR-466k
- mmu-miR-3076-5p
- mmu-miR-466f-3p
- mmu-miR-466m-3p
- mmu-miR-466i-3p
- mmu-miR-466a-5p
- mmu-miR-329-3p
- mmu-miR-466p-3p
- mmu-miR-466a-3p
- mmu-miR-466d-3p
- mmu-miR-466e-3p
- mmu-miR-1192
- mmu-miR-495-3p
- mmu-miR-344d-3p
- mmu-miR-466c-3p
- mmu-miR-1187
- mmu-miR-298-5p
- mmu-miR-467g
- mmu-miR-297b-3p
- mmu-miR-466e-5p
- mmu-miR-759
- mmu-miR-1b-5p
- mmu-miR-466b-3p
- mmu-miR-466d-5p
- mmu-miR-362-3p
- mmu-miR-466l-5p
- mmu-miR-466p-5p
- mmu-miR-543-3p
- mmu-miR-344e-3p
- mmu-miR-3062-5p
- mmu-miR-466o-3p
- mmu-miR-466i-5p
- mmu-miR-410-3p
